Organism: Homo sapiens
Source: Harmonizome dataset CCLE Cell Line Gene Mutation Profiles
Set type: cell line
Association: gene-cell line associations by mutation of gene in cell line
Measurement: gene mutation by hybrid capture sequencing

Genes (66):
DIP2C CSMD3 DBN1 NCAM1 YAP1 PIM1 FOXP1 RFC4 NTRK1 MAML2 FLNA TEC ILK TP63 KAT6A NEK3 AKAP9 TESK2 BRCA2 ADAM28 ADGRG4 TSC1 MAPK14 TOP2B STAT5A
AKAP12 ADAM17 NUAK1 PCM1 CACNB2 MAP3K14 CLTCL1 NUP214 GRIA3 PAPPA EP300 VEGFC PREX2 CRTC1 TTN REM1 BRIP1 AAK1 FLT4 CEP43 NPR1 MAP3K1 ABCC4 AXIN1 ETV5
PDE4DIP NR1H2 MAML3 TNRC6B ITPR2 PRKDC FUS GRAMD1B TP53 ANKK1 MAP3K6 ALPK1 ACACB ALPK2 CIT RECQL4

Gene set: HCC1599
disease: primary ductal carcinoma (Cell Line Ontology, CLO_0003641)
